Organism: Macaca mulatta
Source: Gene Ontology annotations
Aspect: biological process
Evidence codes: IEA electronic annotation

Genes annotated directly (2):
- MMUT (methylmalonyl-CoA mutase): involved in, IEA
- PCCA (propionyl-CoA carboxylase subunit alpha): involved in, IEA

Further genes annotated to more specific terms (3):
- OGDH (oxoglutarate dehydrogenase)
- DLD (dihydrolipoamide dehydrogenase)
- DLST (dihydrolipoamide S-succinyltransferase)

GO term: succinyl-CoA biosynthetic process
The chemical reactions and pathways resulting in the formation of succinyl-CoA.
Identifier: GO:1901290
Synonyms: succinyl-CoA anabolism; succinyl-CoA biosynthesis; succinyl-CoA formation; succinyl-CoA synthesis
Parent terms: is a succinyl-CoA metabolic process; is a acyl-CoA biosynthetic process
Child terms with annotated genes: 2-oxoglutarate decarboxylation to succinyl-CoA (3)
